MBD2 (methyl-CpG binding domain protein 2)
Homo sapiens, ChEA3 tissue library, ovary

Content: genes co-expressed with the factor in samples of this tissue

Co-expressed genes (300):
SPACA5B, PPP1R14BP5, REXO1L11P, GOLGA2P1, RP11-323I15.2, PTGER4P3, PTGER4P2, RP5-854E16.2, HNRNPA1P2, KRTAP5-10, NEURL1B, KRTAP12-2, BECN2, CCDC182, STIP1P3, RP11-104H15.12, CTD-2587H24.1, MYOD1, RPL12P28, RPL7P3, ATP1A2, RPS3AP44, KRT8P18, SNCB, RP11-404O13.4,
RP11-172C16.4, RSPH6A, DIP2C, POU5F1P6, GLRA2, SLC9A3P3, RPA2P3, LLNLF-136C3.1, OR9A3P, RP11-325K19.6, SIGLEC12, TUBG1P, IP6K3, C1QTNF2, RP11-335M9.1, RP11-108K14.8, RP11-444E17.6, NMNAT1P2, ZSWIM6, RP1-272E8.2, ZNF77, HEATR9, RP11-316E14.2, NFYC, KRT18P7,
RP11-160C18.5, KCNH3, RP11-74D3.2, OR6L1P, RHOJ, HMGB1P14, GUSBP4, RP1-272E8.1, ABLIM2, EXTL1, LENEP, FAM166AP7, CEP128, RP11-112N23.1, H2BC19P, CTBP2P7, DDX11L5, AQP7P2, RP11-142L4.2, FOXJ3, SEPHS1P6, RP11-93O17.1, SNX29, RPL5P24, FOXK2,
RP11-190G13.4, KB-1433G4.1, RP1-228P16.7, RPL29P14, MTND1P9, GNG3, PCDHB19P, LINGO4, CTC-559E9.9, CARNS1, MYBPH, HOXA6, THBS3, ACTN4P1, SKAP1, FAM86FP, AQP7P3, RP11-492O8.1, BTLA, MYRFL, AC103563.4, OR7E148P, GAL3ST3, B3GALT6, FBRS,
RP11-476J6.1, MSTO2P, SOX8, RP11-420K14.9, ARK2C, PDE4D, NDUFA11, IRAK4, EIF4EBP3, RPL35P8, FAM47A, RP11-7F18.1, GNA11, MOB3A, USP17L8, RP11-486O13.5, RP11-244N20.7, RP5-1022E24.6, ESRRB, MIR1199, OR10Q2P, PNMT, FGF13, PGA5, CCDC192,
FXYD7, ELL, USP17L10, NAV1, CHRNA1, NLGN2, ZMYND8, FGF9, MESD, SLC2A3P2, SPDYE2B, RPL21P8, RORA, RP1-136J15.5, IMPDH1P10, TMEM130, TNRC18P1, USP17L14P, RP11-268G12.2, KIAA1549, LRCH4, ASB17, GRID2IP, ALDH1B1, RP11-613G13.1,
RFC2, SPRN, CHM, RP11-573G6.2, RPSAP6, TP53I11, AC072052.7, PHOSPHO1, HSPA7, TAFA5, RP11-259P6.3, STIM2, SLC35E1, ACAP1, AC007395.4, DUSP15, HMGB3P7, DNAL4, RP3-340B19.5, TBC1D25, C20orf144, ABCF3, TGM7, PPP2R2D, KNCN,
RP11-463C8.4, RP11-293K19.1, ANGPTL8, PPP1R2P10, TBX5, AC017083.2, RP11-793H13.10, SMARCA2, RPL32P29, RP3-521E19.3, RNPS1P1, CRB3, MYOM2, CIPC, KIF21B, OR9N1P, GJA8, HMGB3P30, AC017081.1, AC017081.3, RP11-290H9.2, MYT1, AC130709.1, ZDHHC1, TADA2A,
HLA-L, RPL23AP23, SBF1P1, DNAAF9, PHOX2A, BTNL2, CTC-518B2.8, RP11-452D2.2, IQSEC1, TOE1, RP11-119J18.1, TUT4, RP1-66H9.1, PRH2, GSTA11P, MN1, AKR1E2, ZNF483, TBC1D3E, GLB1, VWCE, FAM90A17, GASK1A, CCNJL, SMG7,
XXBAC-B476C20.11, ZCCHC2, SLC33A2, B4GALT7, CLDN24, GOLIM4, PAK3, SHANK3, BEND3, IL18BP, ENOX2, OPRL1, PRDX2P3, LMO1, TIMD4, FSCN2, CACYBPP3, RAB35, ALG1L1P, SMIM29, SLC7A9, MTCO3P45, CDH15, ZNF469, NDRG4,
COLEC12, ASB10, LSG1, SHOX2, ADAM33, SCN2B, NUTM2D, RP11-216N14.5, EYA4, CACFD1, SEMA6C, RHOH, TMCO6, LSM14B, CTD-2574D22.6, RP11-386M24.1, RP11-496I2.5, PDE7B, RP11-196G11.1, GRID1, RP11-568G11.5, TRIM44, DNAH10, PRPH2, ISL1,
POLE4, SRF, ARHGEF38, ZC3H12C, AP000349.1, AP000349.2, ZNRD2, SLC25A39P1, CCN4, SLC4A11, ANGPTL2, PPP6R3, POM121L1P, MANSC1, HHIPL1, AC130360.8, NAALADL1, AC245100.1, RASGRF2, TLK2P1, NFU1, CACNA1S, CERS1, GAPDHP62, AC079753.4
